Relations of Homo sapiens ZSCAN18 in curated interaction databases, through Pathway Commons

ZSCAN18 interacts with APEX1 (BioGRID) [PMID 34079125]; APP (BioGRID) [PMID 21832049]; ARNT (BioGRID) [PMID 33961781]; CSNK1A1 (IntAct/BioGRID) [PMID 32707033]; CUL3 (BioGRID) [PMID 35563538]; EPM2AIP1 (IntAct/BioGRID) [PMID 28514442, 32296183, 33961781]; FDXACB1 (IntAct/BioGRID) [PMID 32296183]; FGFR2 (IntAct/BioGRID) [PMID 35384245]; FHIP1B (IntAct) [PMID 34882091]; GLI2 (IntAct/BioGRID) [PMID 35140242]; H3-3A (BioGRID) [PMID 36089195]; H3-3B (BioGRID) [PMID 36089195]; H3C1 (BioGRID) [PMID 36089195]; H3C10 (BioGRID) [PMID 36089195]; H3C11 (BioGRID) [PMID 36089195]; H3C12 (BioGRID) [PMID 36089195]; H3C2 (BioGRID) [PMID 36089195]; H3C3 (BioGRID) [PMID 36089195]; H3C4 (BioGRID) [PMID 36089195]; H3C6 (BioGRID) [PMID 36089195]; H3C7 (BioGRID) [PMID 36089195]; H3C8 (BioGRID) [PMID 36089195]; HNF4A (BIND) [PMID 14988562]; HOXD4 (IntAct/BioGRID) [PMID 20211142]; LIG4 (IntAct/BioGRID) [PMID 21988832].
ZSCAN18 interacts with MAPT (IntAct) [PMID 26269332]; MSH2 (BioGRID) [PMID 33961781]; NUP50 (BioGRID) [PMID 34079125]; PARN (BioGRID) [PMID 29395067]; PGBD1 (IntAct/BioGRID) [PMID 28514442, 32296183, 33961781]; PLEKHA4 (BioGRID) [PMID 31091453]; PPP2CA (BioGRID) [PMID 33961781]; PPP2R1A (BioGRID) [PMID 33961781]; PTEN (BioGRID) [PMID 33961781]; RDH13 (BioGRID) [PMID 33961781]; RPS27A (BioGRID) [PMID 22939629]; SAFB2 (IntAct/BioGRID) [PMID 21988832]; SCAND1 (IntAct/BioGRID) [PMID 32296183, 33961781]; SDK2 (BioGRID) [PMID 33961781]; SIRT5 (BioGRID) [PMID 33961781]; SMG7 (BioGRID) [PMID 29395067]; SUFU (IntAct/BioGRID) [PMID 32296183, 33961781]; TERF2IP (BioGRID) [PMID 34079125]; TLE3 (BioGRID) [PMID 37689310]; TLK2 (IntAct) [PMID 33323470]; UBA52 (BioGRID) [PMID 22939629]; UBB (BioGRID) [PMID 22939629]; UBC (BioGRID) [PMID 22939629]; ZKSCAN8 (BioGRID) [PMID 33961781]; ZNF174 (IntAct/BioGRID) [PMID 32296183, 33961781].
ZSCAN18 interacts with ZNF213 (BioGRID) [PMID 33961781]; ZNF215 (BioGRID) [PMID 33961781]; ZNF24 (BioGRID) [PMID 33961781]; ZNF396 (IntAct/BioGRID) [PMID 26186194, 28514442, 33961781]; ZNF446 (IntAct/BioGRID) [PMID 32296183]; ZSCAN1 (IntAct/BioGRID) [PMID 26186194, 28514442, 33961781]; ZSCAN20 (IntAct/BioGRID) [PMID 26186194, 28514442, 33961781]; ZSCAN22 (IntAct/BioGRID) [PMID 32296183]; ZSCAN32 (IntAct/BioGRID) [PMID 26186194, 28514442, 33961781].